Organism: Xenopus laevis
Source: Alliance of Genome Resources disease annotations
Evidence codes: IEA electronic annotation

Associated genes (2):
- pcdh19.L (protocadherin 19 L homeolog): implicated via orthology, IEA based on PCDH19 (Hsa)
- pcdh19.S (protocadherin 19 S homeolog): implicated via orthology, IEA based on PCDH19 (Hsa)

Disease: developmental and epileptic encephalopathy 9
A developmental and epileptic encephalopathy characterized by seizure onset in infancy and mild to severe intellectual impairment in females that has material basis in heterozygous mutation in the gene encoding protocadherin-19 (PCDH19) on chromosome Xq22.
Identifier: DOID:0060848
Synonyms: convulsive disorder and mental retardation; DEE9; early infantile epileptic encephalopathy 9; early infantile female-limited epilecptic encephalopathy; EFMR; EIEE9
Parent terms: is a X-linked dominant disease; is a developmental and epileptic encephalopathy; is a intellectual disability
